Organism: Homo sapiens
Source: Harmonizome dataset WikiPathways Pathways 2014
Set type: pathway

Genes (38):
AR, ESR1, ESR2, ESRRA, ESRRB, HNF4A, NR0B1, NR1D2, NR1H2, NR1H3, NR1I2, NR1I3, NR2C2, NR2E1, NR2F1, NR2F2, NR2F6, NR3C1, NR4A1, NR4A2, NR5A1, NR5A2, PGR, PPARA, PPARD,
PPARG, RARA, RARB, RARG, ROR1, RORA, RORC, RXRA, RXRB, RXRG, THRA, THRB, VDR

Set: Nuclear Receptors(Homo sapiens)
Link: http://www.wikipathways.org/instance/WP170_r71083
